# NCI-H1703

Organism: Homo sapiens
Source: Harmonizome dataset Sanger Dependency Map Cancer Cell Line Proteomics
Set type: cell line
Association: gene-cell line associations by differential expression of genes across cell lines
Measurement: protein expression by mass spectrometry

Higher abundance (98):
RAPGEF4 UQCRB EMC8 AHSG APOOL AIFM1 PHB1 LNPEP DCAF13 HOXA10 NOP9 EEIG2 PNPLA6 INA MICA DDX21 DDX47 TWSG1 UTP14A TXNDC15 RRP36 NADK2 RPL7L1 SMPD1 HSPA9
NOC3L TACC1 CERS2 MTHFD1L ADGB NOL10 GIT2 TRA2A GTPBP4 SLC35F6 PRPF3 NSUN2 EMD NOP14 IPO4 DDX41 NOC2L RBM34 SEMA4B RRP1 TMX3 IL13RA1 ADGRL2 DDX10 SLC12A7
NIP7 NKRF RRP12 DIMT1 RBM19 EBNA1BP2 ATP1A2 RSL24D1 RRP15 FECH COX7A2 CNTNAP1 MICB PHB2 MTO1 ZFR HIGD2A NGDN NUP155 DLGAP5 RAB31 TIMM23 EIF2AK3 CXADR DNAJB12
PHKA2 COX20 HMOX1 DDX56 UTP20 CHMP5 PDGFRA TDRKH FTSJ3 PES1 NAGA WDR46 ARNT CLPTM1L ERLIN2 NOP2 FKBP8 PDCD11 NSDHL CCNYL1 BRIX1 SLIRP PWP1

Lower abundance (98):
- ARHGEF7 (Rho guanine nucleotide exchange factor 7)
- LRRC37A5P (leucine rich repeat containing 37 member A5, pseudogene)
- UACA (uveal autoantigen with coiled-coil domains and ankyrin repeats)
- SMG8 (SMG8 nonsense mediated mRNA decay factor)
- DCUN1D5 (defective in cullin neddylation 1 domain containing 5)
- PHPT1 (phosphohistidine phosphatase 1)
- PCYT2 (phosphate cytidylyltransferase 2, ethanolamine)
- VPS51 (VPS51 subunit of GARP complex)
- WDR73 (WD repeat domain 73)
- RIC8A (RIC8 guanine nucleotide exchange factor A)
- HBS1L (HBS1 like translational GTPase)
- AVL9 (AVL9 cell migration associated)
- DHPS (deoxyhypusine synthase)
- PIKFYVE (phosphoinositide kinase, FYVE-type zinc finger containing)
- OTULIN (OTU deubiquitinase with linear linkage specificity)
- UHRF2 (ubiquitin like with PHD and ring finger domains 2)
- SETD3 (SET domain containing 3, actin N3(tau)-histidine methyltransferase)
- TALDO1 (transaldolase 1)
- TP53RK (TP53 regulating kinase)
- NTF3 (neurotrophin 3)
- NNT (nicotinamide nucleotide transhydrogenase)
- MAP2K1 (mitogen-activated protein kinase kinase 1)
- POLD2 (DNA polymerase delta 2, accessory subunit)
- UBE2V2 (ubiquitin conjugating enzyme E2 V2)
- MAD1L1 (mitotic arrest deficient 1 like 1)
- LLGL1 (LLGL scribble cell polarity complex component 1)
- MAPK14 (mitogen-activated protein kinase 14)
- TSSC4 (tumor suppressing subtransferable candidate 4)
- EPB41L1 (erythrocyte membrane protein band 4.1 like 1)
- PCM1 (pericentriolar material 1)
- BRCA2 (BRCA2 DNA repair associated)
- UNG (uracil DNA glycosylase)
- PNO1 (partner of NOB1 homolog)
- PBRM1 (polybromo 1)
- ZC3HC1 (zinc finger C3HC-type containing 1)
- SFXN2 (sideroflexin 2)
- GPR180 (G protein-coupled receptor 180)
- MEN1 (menin 1)
- RRM1 (ribonucleotide reductase catalytic subunit M1)
- USP15 (ubiquitin specific peptidase 15)
- ATP1A3 (ATPase Na+/K+ transporting subunit alpha 3)
- INPP5F (inositol polyphosphate-5-phosphatase F)
- ATP6V1D (ATPase H+ transporting V1 subunit D)
- C12orf43 (chromosome 12 open reading frame 43)
- EIF4G3 (eukaryotic translation initiation factor 4 gamma 3)
- PAPSS1 (3'-phosphoadenosine 5'-phosphosulfate synthase 1)
- RNY3P2 (RNY3 pseudogene 2)
- NRBF2 (nuclear receptor binding factor 2)
- TSC22D4 (TSC22 domain family member 4)
- ELMO1 (engulfment and cell motility 1)
- FCHSD2 (FCH and double SH3 domains 2)
- ACTL6A (actin like 6A)
- CAT (catalase)
- MBNL1 (muscleblind like splicing regulator 1)
- DCUN1D1 (defective in cullin neddylation 1 domain containing 1)
- IGF1R (insulin like growth factor 1 receptor)
- PAK1 (p21 (RAC1) activated kinase 1)
- PSMB3 (proteasome 20S subunit beta 3)
- C11orf58 (chromosome 11 open reading frame 58)
- PRMT3 (protein arginine methyltransferase 3)
- MAD2L1 (mitotic arrest deficient 2 like 1)
- CDC27 (cell division cycle 27)
- ARL2BP (ARF like GTPase 2 binding protein)
- SAP130 (Sin3A associated protein 130)
- SLC25A4 (solute carrier family 25 member 4)
- PREP (prolyl endopeptidase)
- MYL9 (myosin light chain 9)
- THUMPD1 (THUMP domain 1 NAT10 acetyltransferase adaptor)
- NUDT19 (nudix hydrolase 19)
- PALS1 (protein associated with LIN7 1, MAGUK p55 family member)
- TUT1 (terminal uridylyl transferase 1, U6 snRNA-specific)
- C2CD2L (C2CD2 like)
- EIF2B2 (eukaryotic translation initiation factor 2B subunit beta)
- ADD1 (adducin 1)
- PACSIN3 (protein kinase C and casein kinase substrate in neurons 3)
- PHRF1 (PHD and ring finger domains 1)
- MARCKS (myristoylated alanine rich protein kinase C substrate)
- ATP6V1H (ATPase H+ transporting V1 subunit H)
- POLE4 (DNA polymerase epsilon 4, accessory subunit)
- GATA6 (GATA binding protein 6)
- GMEB2 (glucocorticoid modulatory element binding protein 2)
- ZNF768 (zinc finger protein 768)
- CAB39 (calcium binding protein 39)
- CD44 (CD44 molecule (IN blood group))
- RTTN (rotatin)
- PLEKHF2 (pleckstrin homology and FYVE domain containing 2)
- PRPSAP1 (phosphoribosyl pyrophosphate synthetase associated protein 1)
- ARHGAP21 (Rho GTPase activating protein 21)
- POLA2 (DNA polymerase alpha 2, accessory subunit)
- PPP6R1 (protein phosphatase 6 regulatory subunit 1)
- RPAP1 (RNA polymerase II associated protein 1)
- CUL5 (cullin 5)
- SP3 (Sp3 transcription factor)
- ELP3 (elongator acetyltransferase complex subunit 3)
- LOC105371242
- PSPC1 (paraspeckle component 1)
- SZRD1 (SUZ RNA binding domain containing 1)
- PSMG1 (proteasome assembly chaperone 1)

Link: https://cellmodelpassports.sanger.ac.uk/passports/SIDM00740
